Renal hypoplasia, bilateral
Homo sapiens, Orphanet rare diseases and associated genes

A form of renal hypoplasia characterized by bilateral abnormally small kidneys with reduced number of nephrons. Patients are usually asymptomatic but may have hypertension, some excretory functional limitations, as well as eventual chronic renal failure.

Identifier: ORPHA:97362
Parent terms: is a Renal hypoplasia

Associated genes (2):
- PAX2 (paired box 2): major susceptibility factor, PMID:11461952 PMID:23539225 PMID:22138676
- PBX1 (PBX homeobox 1): role in the phenotype, PMID:28270404
